Enterocutaneous Fistula
Homo sapiens, Harmonizome dataset DisGeNET Gene-Disease Associations

Link: https://www.disgenet.org/browser/0/1/0/C0341318
Set type: disease
Association: gene-disease associations curated from genetic association studies
Measurement: genetic association by data aggregation from genome-wide association and other genetic association studies

Genes (8):
- GH1 (growth hormone 1)
- HSPA1A (heat shock protein family A (Hsp70) member 1A)
- IL10 (interleukin 10)
- CRP (C-reactive protein)
- HSPA1B (heat shock protein family A (Hsp70) member 1B)
- HSPA2 (heat shock protein family A (Hsp70) member 2)
- BTBD8 (BTB domain containing 8)
- SST (somatostatin)
